microRNA set: Precursor b-cell lymphoblastic leukemia-lymphoma
Species: Homo sapiens
Database: miEAA, MNDR precursor

microRNAs (414):
hsa-let-7b, hsa-let-7c, hsa-let-7d, hsa-let-7e, hsa-let-7g, hsa-let-7i, hsa-mir-100, hsa-mir-106a, hsa-mir-106b, hsa-mir-107, hsa-mir-10a, hsa-mir-10b, hsa-mir-1179, hsa-mir-1180, hsa-mir-1181, hsa-mir-1183, hsa-mir-1202, hsa-mir-1207, hsa-mir-122, hsa-mir-1224, hsa-mir-1227, hsa-mir-1228, hsa-mir-1229, hsa-mir-1231, hsa-mir-1234,
hsa-mir-1236, hsa-mir-1245a, hsa-mir-1245b, hsa-mir-1246, hsa-mir-1247, hsa-mir-1249, hsa-mir-1256, hsa-mir-1258, hsa-mir-125a, hsa-mir-125b-1, hsa-mir-126, hsa-mir-1260a, hsa-mir-1266, hsa-mir-127, hsa-mir-1271, hsa-mir-1273c, hsa-mir-1275, hsa-mir-1286, hsa-mir-1287, hsa-mir-1290, hsa-mir-1293, hsa-mir-1296, hsa-mir-1297, hsa-mir-1299, hsa-mir-1301,
hsa-mir-1303, hsa-mir-1305, hsa-mir-130a, hsa-mir-130b, hsa-mir-132, hsa-mir-1322, hsa-mir-1323, hsa-mir-134, hsa-mir-135b, hsa-mir-136, hsa-mir-137, hsa-mir-139, hsa-mir-140, hsa-mir-141, hsa-mir-142, hsa-mir-143, hsa-mir-144, hsa-mir-145, hsa-mir-1469, hsa-mir-146a, hsa-mir-146b, hsa-mir-1471, hsa-mir-147a, hsa-mir-147b, hsa-mir-148a,
hsa-mir-148b, hsa-mir-149, hsa-mir-150, hsa-mir-151a, hsa-mir-151b, hsa-mir-152, hsa-mir-154, hsa-mir-155, hsa-mir-15a, hsa-mir-15b, hsa-mir-17, hsa-mir-181a-2, hsa-mir-181c, hsa-mir-181d, hsa-mir-182, hsa-mir-1827, hsa-mir-183, hsa-mir-184, hsa-mir-185, hsa-mir-186, hsa-mir-187, hsa-mir-188, hsa-mir-18a, hsa-mir-18b, hsa-mir-1909,
hsa-mir-190a, hsa-mir-190b, hsa-mir-191, hsa-mir-1915, hsa-mir-192, hsa-mir-193a, hsa-mir-193b, hsa-mir-195, hsa-mir-196b, hsa-mir-197, hsa-mir-198, hsa-mir-199b, hsa-mir-19a, hsa-mir-200a, hsa-mir-200b, hsa-mir-200c, hsa-mir-202, hsa-mir-204, hsa-mir-205, hsa-mir-206, hsa-mir-208a, hsa-mir-208b, hsa-mir-20a, hsa-mir-20b, hsa-mir-21,
hsa-mir-210, hsa-mir-211, hsa-mir-2110, hsa-mir-212, hsa-mir-214, hsa-mir-215, hsa-mir-216a, hsa-mir-216b, hsa-mir-217, hsa-mir-22, hsa-mir-221, hsa-mir-222, hsa-mir-223, hsa-mir-224, hsa-mir-2355, hsa-mir-23a, hsa-mir-23b, hsa-mir-25, hsa-mir-26b, hsa-mir-27a, hsa-mir-27b, hsa-mir-28, hsa-mir-2861, hsa-mir-296, hsa-mir-297,
hsa-mir-298, hsa-mir-299, hsa-mir-29a, hsa-mir-29c, hsa-mir-300, hsa-mir-301a, hsa-mir-301b, hsa-mir-302a, hsa-mir-302b, hsa-mir-302c, hsa-mir-302d, hsa-mir-302e, hsa-mir-302f, hsa-mir-30a, hsa-mir-30b, hsa-mir-30d, hsa-mir-30e, hsa-mir-31, hsa-mir-3148, hsa-mir-3151, hsa-mir-3163, hsa-mir-3186, hsa-mir-3196, hsa-mir-32, hsa-mir-320a,
hsa-mir-320e, hsa-mir-323a, hsa-mir-323b, hsa-mir-324, hsa-mir-325, hsa-mir-326, hsa-mir-328, hsa-mir-330, hsa-mir-331, hsa-mir-335, hsa-mir-337, hsa-mir-338, hsa-mir-33a, hsa-mir-33b, hsa-mir-340, hsa-mir-342, hsa-mir-345, hsa-mir-346, hsa-mir-34a, hsa-mir-34b, hsa-mir-34c, hsa-mir-361, hsa-mir-362, hsa-mir-363, hsa-mir-365a,
hsa-mir-365b, hsa-mir-367, hsa-mir-369, hsa-mir-370, hsa-mir-371a, hsa-mir-372, hsa-mir-373, hsa-mir-374a, hsa-mir-374b, hsa-mir-376b, hsa-mir-376c, hsa-mir-377, hsa-mir-378a, hsa-mir-378b, hsa-mir-378c, hsa-mir-378e, hsa-mir-378f, hsa-mir-378g, hsa-mir-378h, hsa-mir-378i, hsa-mir-379, hsa-mir-381, hsa-mir-382, hsa-mir-383, hsa-mir-384,
hsa-mir-3940, hsa-mir-409, hsa-mir-410, hsa-mir-411, hsa-mir-421, hsa-mir-422a, hsa-mir-423, hsa-mir-424, hsa-mir-425, hsa-mir-4257, hsa-mir-429, hsa-mir-4306, hsa-mir-431, hsa-mir-432, hsa-mir-433, hsa-mir-448, hsa-mir-449a, hsa-mir-449b, hsa-mir-449c, hsa-mir-450b, hsa-mir-451a, hsa-mir-451b, hsa-mir-452, hsa-mir-454, hsa-mir-455,
hsa-mir-483, hsa-mir-484, hsa-mir-485, hsa-mir-487a, hsa-mir-487b, hsa-mir-488, hsa-mir-489, hsa-mir-490, hsa-mir-491, hsa-mir-492, hsa-mir-493, hsa-mir-494, hsa-mir-495, hsa-mir-497, hsa-mir-498, hsa-mir-499a, hsa-mir-499b, hsa-mir-500a, hsa-mir-500b, hsa-mir-501, hsa-mir-502, hsa-mir-503, hsa-mir-504, hsa-mir-505, hsa-mir-506,
hsa-mir-507, hsa-mir-508, hsa-mir-510, hsa-mir-511, hsa-mir-513b, hsa-mir-513c, hsa-mir-517a, hsa-mir-517c, hsa-mir-518b, hsa-mir-518c, hsa-mir-518e, hsa-mir-518f, hsa-mir-519b, hsa-mir-519c, hsa-mir-519d, hsa-mir-519e, hsa-mir-520a, hsa-mir-520b, hsa-mir-520c, hsa-mir-520d, hsa-mir-520e, hsa-mir-520f, hsa-mir-520g, hsa-mir-520h, hsa-mir-522,
hsa-mir-523, hsa-mir-524, hsa-mir-525, hsa-mir-526b, hsa-mir-527, hsa-mir-532, hsa-mir-539, hsa-mir-542, hsa-mir-544a, hsa-mir-544b, hsa-mir-545, hsa-mir-548b, hsa-mir-548c, hsa-mir-551a, hsa-mir-552, hsa-mir-557, hsa-mir-561, hsa-mir-564, hsa-mir-567, hsa-mir-569, hsa-mir-570, hsa-mir-571, hsa-mir-572, hsa-mir-574, hsa-mir-575,
hsa-mir-577, hsa-mir-582, hsa-mir-583, hsa-mir-584, hsa-mir-589, hsa-mir-590, hsa-mir-591, hsa-mir-592, hsa-mir-593, hsa-mir-595, hsa-mir-596, hsa-mir-598, hsa-mir-599, hsa-mir-600, hsa-mir-601, hsa-mir-602, hsa-mir-603, hsa-mir-605, hsa-mir-608, hsa-mir-610, hsa-mir-611, hsa-mir-612, hsa-mir-614, hsa-mir-615, hsa-mir-616,
hsa-mir-617, hsa-mir-619, hsa-mir-621, hsa-mir-622, hsa-mir-624, hsa-mir-625, hsa-mir-627, hsa-mir-628, hsa-mir-629, hsa-mir-630, hsa-mir-632, hsa-mir-633, hsa-mir-635, hsa-mir-636, hsa-mir-637, hsa-mir-638, hsa-mir-640, hsa-mir-641, hsa-mir-642a, hsa-mir-642b, hsa-mir-646, hsa-mir-647, hsa-mir-648, hsa-mir-650, hsa-mir-652,
hsa-mir-654, hsa-mir-655, hsa-mir-657, hsa-mir-658, hsa-mir-659, hsa-mir-660, hsa-mir-661, hsa-mir-662, hsa-mir-663a, hsa-mir-663b, hsa-mir-668, hsa-mir-671, hsa-mir-675, hsa-mir-708, hsa-mir-711, hsa-mir-718, hsa-mir-744, hsa-mir-758, hsa-mir-760, hsa-mir-765, hsa-mir-766, hsa-mir-767, hsa-mir-769, hsa-mir-873, hsa-mir-874,
hsa-mir-885, hsa-mir-922, hsa-mir-92b, hsa-mir-93, hsa-mir-933, hsa-mir-935, hsa-mir-938, hsa-mir-942, hsa-mir-944, hsa-mir-95, hsa-mir-96, hsa-mir-98, hsa-mir-99a, hsa-mir-99b
